Organism: Homo sapiens
Source: miEAA, miRPathDB Reactome mature

microRNAs (22):
- hsa-miR-1251-5p
- hsa-miR-126-3p
- hsa-miR-135a-5p
- hsa-miR-135b-5p
- hsa-miR-155-3p
- hsa-miR-181b-5p
- hsa-miR-182-5p
- hsa-miR-200c-3p
- hsa-miR-222-3p
- hsa-miR-223-3p
- hsa-miR-23b-3p
- hsa-miR-449a
- hsa-miR-449b-5p
- hsa-miR-499a-3p
- hsa-miR-499b-3p
- hsa-miR-517-5p
- hsa-miR-543
- hsa-miR-615-3p
- hsa-miR-6882-5p
- hsa-miR-889-5p
- hsa-miR-9-5p
- hsa-miR-935

microRNA set: Regulation of FOXO transcriptional activity by acetylation
